Organism: Escherichia coli K-12
Source: Gene Ontology annotations
Aspect: biological process
Evidence codes: IBA biological aspect of ancestor; IDA direct assay; IEA electronic annotation; IEP expression pattern; IMP mutant phenotype; NAS non-traceable author statement

Genes annotated directly (16):
- clpA (ATP-dependent Clp protease ATP-binding subunit ClpA): involved in, IBA
- ClpB95: involved in, IBA
- cspC (transcription antiterminator and regulator of mRNA stability CspC): acts upstream of or within, IMP PMID:19624711
- GndA: acts upstream of or within, IEP PMID:29039649
- hslR (heat shock protein Hsp15): acts upstream of or within, IEP PMID:9867837 | involved in, IEA
- hslU (ATPase component of the HslVU protease): involved in, NAS PMID:8349564
- hslV (peptidase component of the HslVU protease): involved in, NAS PMID:8349564
- lfgB (CP4-57 prophage protease): acts upstream of or within, IDA PMID:38206055
- loiP (metalloprotease LoiP): acts upstream of or within, IEP PMID:17651431
- lon (Lon protease): involved in, IEA
- lysU (lysyl-tRNA synthetase): involved in, IMP PMID:20406805
- miaA (tRNA dimethylallyltransferase): acts upstream of or within, IEP PMID:8824618; IMP PMID:8824618
- phoU (negative regulator of the pho regulon): involved in, IMP PMID:17420206
- ybeD (DUF493 domain-containing protein YbeD): acts upstream of or within, IMP PMID:30939630
- yggE (DUF541 domain-containing protein YggE): acts upstream of or within, IEP PMID:18800193
- yobF (DUF2527 domain-containing protein YobF): acts upstream of or within, IEP PMID:19734316

Complexes and other annotated entities (1):
- HslUV protease complex: involved in, NAS PMID:8349564

GO term: cellular response to heat
Any process that results in a change in state or activity of a cell (in terms of movement, secretion, enzyme production, gene expression, etc.) as a result of a heat stimulus, a temperature stimulus above the optimal temperature for that organism.
Identifier: GO:0034605
Synonyms: cellular response to heat stress
Parent terms: is a response to heat; is a cellular response to stress
